Gene list: Increased Freezing Behavior MP:0020421
Species: Mus musculus
Database: Enrichr library MGI Mammalian Phenotype Level 4 2024
Set type: genes associated with a phenotype
Resource: http://www.informatics.jax.org/

Genes (102):
Fzd1 Maged1 Cacna1a Fhod3 Aspscr1 Gpr160 Fbxo5 Sfmbt2 Paxx Cacna1c Maf Arhgef16 Col26a1 Rgs2 Rtl5 Spred1 Ablim3 Anapc7 Tmem255a Tnip1 Tcf25 C4a Rufy4 Fam135a Gpatch4
Clcn6 Phf20l1 Ubqln4 Agtrap Letmd1 Fa2h Ctsa Enpp1 Insig1 Tor1a Duox2 Kbtbd11 Hs3st3b1 Grhl2 Tmem237 Tent5a Camkv Fndc3a Ltn1 Retreg2 Prkra Irs1 Lrfn2 Itgb6 Crlf2
Nav1 Adora2a Dcaf8 Nhlrc3 Mex3b Pald1 Lrrc17 Ndrg3 Id3 Col17a1 Zbtb16 Brap Asic2 Bmpr1b Cacna2d1 Mov10 Sstr1 Agbl4 Shisal1 Prdm8 Rtl3 Spred3 Kcnn4 Dapk3 Vps37a
Timp4 Grk3 Tafa2 Sox14 C3ORF84 Aff4 Nub1 Mboat2 Arid1b Setd1a Adgb Ajuba Rpe Or5ar1 Psd3 Faf1 Pank2 Nufip1 Mid1 Sox4 Anxa13 Pank4 Aopep Npr2 Dlx3
TAAR8 Slc2a13
